# B cell receptor signaling pathway

Organism: Macaca mulatta
Source: Gene Ontology annotations
Aspect: biological process
Evidence codes: IBA biological aspect of ancestor; IEA electronic annotation

The series of molecular signals initiated by the cross-linking of an antigen receptor on a B cell.

Genes annotated directly (1):
- TEC (tec protein tyrosine kinase): involved in, IEA; IBA

Genes annotated directly: involved in, IEA (19):
- BCAR1 (BCAR1 scaffold protein, Cas family member)
- BCL2 (BCL2 apoptosis regulator)
- BLK (BLK proto-oncogene, Src family tyrosine kinase)
- CD38 (CD38 molecule)
- GRB2 (growth factor receptor bound protein 2)
- KLHL6 (kelch like family member 6)
- MS4A1 (membrane spanning 4-domains A1)
- NCKAP1L (NCK associated protein 1 like)
- NFATC2 (nuclear factor of activated T cells 2)
- NFKB1 (nuclear factor kappa B subunit 1)
- NFKBIA (NFKB inhibitor alpha)
- NXPE3 (neurexophilin and PC-esterase domain family member 3)
- PLCG2 (phospholipase C gamma 2)
- PLEKHA1 (pleckstrin homology domain containing A1)
- PRKCB (protein kinase C beta)
- PTPRC (protein tyrosine phosphatase receptor type C)
- RFTN1 (raftlin, lipid raft linker 1)
- SOS1 (SOS Ras/Rac guanine nucleotide exchange factor 1)
- VAV3 (vav guanine nucleotide exchange factor 3)

Genes annotated directly: involved in, IBA (8):
NFAM1, PDGFRA, CD19, BMX, CD79B, CD79A, LCK, ITK

Genes annotated directly: involved in, IBA; IEA (7):
BLNK, BTK, CTLA4, LAT2, LIME1, SH2B2, SYK

Identifier: GO:0050853
Synonyms: B cell receptor signalling pathway; B lymphocyte receptor signaling pathway; B lymphocyte receptor signalling pathway; B-cell receptor signaling pathway; B-cell receptor signalling pathway; B-lymphocyte receptor signaling pathway
Parent terms: is a antigen receptor-mediated signaling pathway
Child terms with annotated genes: B cell receptor apoptotic signaling pathway (1)
